# positive regulation of blood coagulation

Organism: Homo sapiens
Source: Gene Ontology annotations
Aspect: biological process
Evidence codes: IBA biological aspect of ancestor; IDA direct assay; IEA electronic annotation; IMP mutant phenotype; ISS sequence or structural similarity; TAS traceable author statement

Any process that activates or increases the frequency, rate or extent of blood coagulation.

Genes annotated directly (10):
- EMILIN2 (elastin microfibril interfacer 2): involved in, IBA; IEA
- SERPINE1 (serpin family E member 1): involved in, IMP PMID:9207454
- F2 (coagulation factor II, thrombin): involved in, IDA PMID:9038223; IBA
- APOH (apolipoprotein H): involved in, TAS PMID:16480936
- F2R (coagulation factor II thrombin receptor): involved in, IDA PMID:9038223; IBA
- ENPP4 (ectonucleotide pyrophosphatase/phosphodiesterase 4): involved in, IDA PMID:22995898
- ST3GAL4 (ST3 beta-galactoside alpha-2,3-sialyltransferase 4): involved in, ISS; IEA
- F12 (coagulation factor XII): involved in, IDA PMID:6793628
- HPSE (heparanase): involved in, IDA PMID:20634491
- EMILIN1 (elastin microfibril interfacer 1): involved in, ISS

Genes annotated directly: involved in, IEA (5):
CD36, F7, NFE2L2, PRDX2, TBXA2R

Complexes and other annotated entities (2):
- EMILIN1 (elastin microfibril interfacer 1): involved in, ISS
- Heparanase complex: involved in, IDA PMID:20634491

Further genes annotated to more specific terms (11):
- HRG (histidine rich glycoprotein)
- PLG (plasminogen)
- PLAT (plasminogen activator, tissue type)
- VTN (vitronectin)
- ANO6 (anoctamin 6)
- F3 (coagulation factor III, tissue factor)
- THBD (thrombomodulin)
- USF1 (upstream transcription factor 1)
- THBS1 (thrombospondin 1)
- SERPINF2 (serpin family F member 2)
- PLAU (plasminogen activator, urokinase)

Identifier: GO:0030194
Synonyms: up regulation of blood coagulation; up-regulation of blood coagulation; upregulation of blood coagulation
Parent terms: is a regulation of blood coagulation; is a positive regulation of coagulation; is a positive regulation of wound healing; is a positive regulation of hemostasis
Regulates: positively regulates blood coagulation
Child terms with annotated genes: activation of blood coagulation via clotting cascade (3); negative regulation of fibrinolysis (12); phosphatidylserine exposure on blood platelet (1)
